# Transcription factor: NF

Organism: Caenorhabditis elegans
Source: WormCat

Genes (6):
nfya-2, nfyb-1, nfi-1, nfx-1, nfyc-1, nfya-1
